Set: 15606925-Table3
Species: Homo sapiens
Database: Harmonizome dataset GeneSigDB Published Gene Signatures
Study: PMID:15606925
Link: http://genesigdb.org/genesigdb/signaturedetail.jsp?signatureId=15606925-Table3
Set type: PubMedID
Association: gene-PubMedID associations by PubMedID of publication reporting gene signature
Measurement: association by data aggregation

Genes (46):
- AR (androgen receptor)
- AREG (amphiregulin)
- BCL2 (BCL2 apoptosis regulator)
- BRCA1 (BRCA1 DNA repair associated)
- BRCA2 (BRCA2 DNA repair associated)
- CAV1 (caveolin 1)
- CCND1 (cyclin D1)
- CCNE1 (cyclin E1)
- CD44 (CD44 molecule (IN blood group))
- CDH1 (cadherin 1)
- CDKN2A (cyclin dependent kinase inhibitor 2A)
- CDKN2B (cyclin dependent kinase inhibitor 2B)
- CGA (glycoprotein hormones, alpha polypeptide)
- CGB3 (chorionic gonadotropin subunit beta 3)
- CP (ceruloplasmin)
- CXCL12 (C-X-C motif chemokine ligand 12)
- CXCR4 (C-X-C motif chemokine receptor 4)
- DNMT3B (DNA methyltransferase 3 beta)
- EGFR (epidermal growth factor receptor)
- ERBB2 (erb-b2 receptor tyrosine kinase 2)
- ERBB3 (erb-b2 receptor tyrosine kinase 3)
- ERBB4 (erb-b2 receptor tyrosine kinase 4)
- ESR1 (estrogen receptor 1)
- ESR2 (estrogen receptor 2)
- ETV4 (ETS variant transcription factor 4)
- HAS2 (hyaluronan synthase 2)
- HMMR (hyaluronan mediated motility receptor)
- KRT19 (keratin 19)
- LYVE1 (lymphatic vessel endothelial hyaluronan receptor 1)
- MKI67 (marker of proliferation Ki-67)
- MYC (MYC proto-oncogene, bHLH transcription factor)
- PGR (progesterone receptor)
- PLAU (plasminogen activator, urokinase)
- PTGS2 (prostaglandin-endoperoxide synthase 2)
- PTTG1 (PTTG1 regulator of sister chromatid separation, securin)
- RB1 (RB transcriptional corepressor 1)
- RHOC (ras homolog family member C)
- SERPINB2 (serpin family B member 2)
- SERPINB5 (serpin family B member 5)
- SERPINE1 (serpin family E member 1)
- SPP1 (secreted phosphoprotein 1)
- SRC (SRC proto-oncogene, non-receptor tyrosine kinase)
- TERT (telomerase reverse transcriptase)
- TFF1 (trefoil factor 1)
- TIAM1 (TIAM Rac1 associated GEF 1)
- TOP2A (DNA topoisomerase II alpha)
